microRNA set: negative regulation of smooth muscle cell apoptotic process (GO:0034392)
Species: Homo sapiens
Database: miEAA, GO Annotations mature

microRNAs (2):
hsa-miR-21-5p, hsa-miR-92a-3p
